Gene list: establishment or maintenance of microtubule cytoskeleton polarity (GO:0030951)
Species: Drosophila melanogaster
Database: FlyEnrichr library GO Biological Process 2018
Set type: genes annotated to a Gene Ontology biological process

Genes (9):
Apc Apc2 Eb1 Kap3 Klp64D Klp68D msps nudE pk
